# 3',5'-cyclic-nucleotide phosphodiesterase activity

Organism: Candidozyma auris
Source: Gene Ontology annotations
Aspect: molecular function
Evidence codes: IEA electronic annotation

Catalysis of the reaction: a nucleoside 3',5'-cyclic phosphate + H2O = a nucleoside 5'-phosphate.

Genes annotated directly (1):
- CJI97_003340: enables, IEA

Further genes annotated to more specific terms (3):
CJI97_002094, PDE1, PDE2

Identifier: GO:0004114
Synonyms: 3',5' cyclic-nucleotide phosphodiesterase activity
Parent terms: is a cyclic-nucleotide phosphodiesterase activity
Child terms with annotated genes: 3',5'-cyclic-AMP phosphodiesterase activity (3); 3',5'-cyclic-GMP phosphodiesterase activity (1)
